Transcription factor: HIVEP3 (HIVEP zinc finger 3)
Species: Homo sapiens
Database: ChEA3 tissue library, muscle
Content: genes co-expressed with the factor in samples of this tissue

Co-expressed genes (300):
L1CAM SPATS2L RP11-486B10.4 VPS37B PLEKHG5 DOK3 TNFAIP2 LFNG MFSD2A PPRC1 HEYL AZIN2 VASH2 WWTR1 MPRIP STK10 CH507-42P11.2 PCDH19 ZNF469 AQP3 TAMALIN MMP11 PRR5 TNFRSF25 ADGRA1
HES6 BCAS1 FOLR1 PKP1 RASSF4 CORO7 MAP1A CHST15 GATAD2A ZBTB7C TRAF4 MYMK F13A1 TUBB6 LIMK2 ITGA6 ST8SIA2 SEMA4C TAS1R1 KRT80 CLIC4 LIMS1 FCHSD2 ENO1P2 RUNX1
EXOG RAB15 MRAS PACSIN1 CERKL JPT1 RELB DCLK1 TTC24 CMIP GMIP KIAA1549 CLSTN2 PIPOX PPP1R14B CCNY ITGA4 SHF LDLRAD3 GPC2 CSGALNACT2 PURB ADAMTS7P3 KREMEN2 TUBA1A
KCNA10 ANKRD52 KIFC3 VAV2 PLEKHG7 ATAT1 KLF5 IGFBPL1 TNC ZEB2 PRUNE2 ADGRG1 FMNL1 NTM INPPL1 FADS3 ASH2LP1 SEC16A ZNF668 MEGF10 TSPAN14 COL5A3 SLC6A17 LZTS1 NCKAP5L
WDR5 NFKB2 ABL2 VDR KIF5B IL6RP1 BOK FTSJ1 RAPGEF1 C1QL4 MICALL1 ICOSLG GRAMD2B PNPLA3 HTR3E JAM2 RBP1 TRAF3 ADORA1 PXN SPARC RSPH1 SSH1 ADGRG5 CABP7
STYK1 MAP3K7CL CEACAM16 CEP170B BICD2 CMKLR1 SLC2A6 PEA15 ADGRE5 TTC9 CDK18 KCNH1 CARD10 RASGRF1 CDK5R1 SPRR2G DDX5 CORO7-PAM16 QSOX2 NES KLF6 CYRIA SEPTIN9 PTPN12 NGFR
DDX21 SERPINA11 FMNL3 ARNT2 CD83 PGBD5 AIF1L ZBED4 LIF PLXNA1 BRD9 MYOG CDC42SE1 PKNOX2 BMP1 TNFAIP3 RASA3 NCAM1 ARHGAP9 ADAMTS4 GNAZ RASA1 EGLN3 ATP1B3 MTSS2
CHRM4 MYBPH AIRE TRIO THSD1 CHRD PARVA ABLIM3 COL10A1 CASS4 FDPS PRKX IL4R CCDC54 SELE SPRED2 CDC42EP1 PPIAL4C COLGALT1 WDR4 MICAL1 TMEM169 MACF1 PAK2 RP11-386I14.3
GPR153 E2F3 CSRNP1 AC010878.3 CH507-9B2.1 JAM3 SH2B3 PITPNM3 CENPT LDLR C6orf15 MAPK15 PALLD BAIAP2 BATF3 SRSF6 IFFO2 ACAT2 RP1-290F12.3 ADAM12 OLFML2A PPME1 ELAVL2 NFKB1 MYH9
CHRNA1 CSRNP2 ITGA7 ACTR2 GOLGA8B EP400 NDST1 HARS1 SYNCRIP MOB1B SCN8A SYTL2 DHCR7 CDH13 PLK3 HSPA12A ACTB NOD2 CHAMP1 EIF2AP4 UTS2R GNB1 PBX4 LIMS4 CH507-9B2.2
PLAU IGSF23 SLC7A5 STK32B NCOR2 ANKS1A CHD3 ARFGAP1 P3H1 IFFO1 SRP68P3 CTD-2195M15.1 RP1-186E20.1 SLC7A1 ATAD3B UCK2 FUS DTX4 BCL2L11 CHST3 LRP8 TNFRSF18 STX4 EMB TENT4A
ALG1L13P LCE3A WDFY2 NOTCH3 KPRP USP32P3 EGR3 S100A16 PSD2 NCBP2 PIAS3 GABRR1 SH3BP2 GPR173 OLFML2B STARD13 IPO4 POSTN LANCL2 PPP1R18 SH3GL1 PHLDB1 BRD4 PLEKHG2 USP17L1
